Behr syndrome
Homo sapiens, Orphanet rare diseases and associated genes

Identifier: ORPHA:1239
Parent terms: is a Multiple congenital anomalies/dysmorphic syndrome-intellectual disability; is a Rare hereditary neurologic disease with peripheral neuropathy; is a Genetic multiple congenital anomalies/dysmorphic syndrome-intellectual disability; is a Syndromic genetic cataract; is a Syndromic cataract

Associated genes (1):
- OPA1 (OPA1 mitochondrial dynamin like GTPase): disease-causing germline mutation(s), PMID:35741767
